Organism: Homo sapiens
Source: Harmonizome dataset TISSUES Text-mining Tissue Protein Expression Evidence Scores
Set type: tissue
Association: protein-tissue associations from automated text-mining of biomedical literature
Measurement: association by text-mining

Genes (80):
- ALK (ALK receptor tyrosine kinase)
- NPM1 (nucleophosmin 1)
- DDX56 (DEAD-box helicase 56)
- STAT3 (signal transducer and activator of transcription 3)
- JAK3 (Janus kinase 3)
- FGF19 (fibroblast growth factor 19)
- CCND3 (cyclin D3)
- TNFRSF8 (TNF receptor superfamily member 8)
- BCL2A1 (BCL2 related protein A1)
- TNFSF8 (TNF superfamily member 8)
- IL9 (interleukin 9)
- TRAF1 (TNF receptor associated factor 1)
- BIRC3 (baculoviral IAP repeat containing 3)
- TRIB1 (tribbles pseudokinase 1)
- G0S2 (G0/G1 switch 2)
- PPID (peptidylprolyl isomerase D)
- PTPN3 (protein tyrosine phosphatase non-receptor type 3)
- DVL3 (dishevelled segment polarity protein 3)
- IL22 (interleukin 22)
- IL22RA1 (interleukin 22 receptor subunit alpha 1)
- CEBPB (CCAAT enhancer binding protein beta)
- CASP3 (caspase 3)
- SOCS3 (suppressor of cytokine signaling 3)
- DVL2 (dishevelled segment polarity protein 2)
- IFIT1 (interferon induced protein with tetratricopeptide repeats 1)
- VAV3 (vav guanine nucleotide exchange factor 3)
- BCL2L1 (BCL2 like 1)
- SCGB1D1 (secretoglobin family 1D member 1)
- EML4 (EMAP like 4)
- TIA1 (TIA1 cytotoxic granule associated RNA binding protein)
- GRAP2 (GRB2 related adaptor protein 2)
- S100A11 (S100 calcium binding protein A11)
- AKT1 (AKT serine/threonine kinase 1)
- DDR2 (discoidin domain receptor tyrosine kinase 2)
- CNTFR (ciliary neurotrophic factor receptor)
- PRAME (PRAME nuclear receptor transcriptional regulator)
- DDIT4 (DNA damage inducible transcript 4)
- SERPINA1 (serpin family A member 1)
- COPS5 (COP9 signalosome subunit 5)
- S100A10 (S100 calcium binding protein A10)
- GAB2 (GRB2 associated binding protein 2)
- ST6GAL1 (ST6 beta-galactoside alpha-2,6-sialyltransferase 1)
- DDX21 (DExD-box helicase 21)
- JUNB (JunB proto-oncogene, AP-1 transcription factor subunit)
- STMN1 (stathmin 1)
- HSP90AA1 (heat shock protein 90 alpha family class A member 1)
- RCC1 (regulator of chromosome condensation 1)
- RPSA (ribosomal protein SA)
- SALL4 (spalt like transcription factor 4)
- APPL1 (adaptor protein, phosphotyrosine interacting with PH domain and leucine zipper 1)
- LGALS1 (galectin 1)
- DVL1 (dishevelled segment polarity protein 1)
- CD177 (CD177 molecule)
- FKBP4 (FKBP prolyl isomerase 4)
- TIMP1 (TIMP metallopeptidase inhibitor 1)
- CDKN1B (cyclin dependent kinase inhibitor 1B)
- CDKN1A (cyclin dependent kinase inhibitor 1A)
- SRC (SRC proto-oncogene, non-receptor tyrosine kinase)
- PRODH (proline dehydrogenase 1)
- CD7 (CD7 molecule)
- LTB4R (leukotriene B4 receptor)
- PRSS1 (serine protease 1)
- PTPN12 (protein tyrosine phosphatase non-receptor type 12)
- FSCN3 (fascin actin-bundling protein 3)
- CD70 (CD70 molecule)
- FSCN2 (fascin actin-bundling protein 2, retinal)
- TWIST1 (twist family bHLH transcription factor 1)
- MET (MET proto-oncogene, receptor tyrosine kinase)
- ANXA5 (annexin A5)
- MTOR (mechanistic target of rapamycin kinase)
- TAL1 (TAL bHLH transcription factor 1, erythroid differentiation factor)
- BIRC2 (baculoviral IAP repeat containing 2)
- CEBPD (CCAAT enhancer binding protein delta)
- PTPN11 (protein tyrosine phosphatase non-receptor type 11)
- GZMB (granzyme B)
- ID2 (inhibitor of DNA binding 2)
- HAND1 (heart and neural crest derivatives expressed 1)
- TGFB2 (transforming growth factor beta 2)
- CASP9 (caspase 9)
- HRAS (HRas proto-oncogene, GTPase)

Gene set: anaplastic large cell lymphoma cell line
An aggressive (rapidly progressing) type of non-Hodgkins lymphoma that is usually of the T-cell type. The cancer cells express a marker called CD30 or Ki-1 on the surface, and may appear in the lymph nodes, skin, bones, soft tissues, lungs, or liver. (BRENDA Tissue and Enzyme Source Ontology, BTO_0004868)
